Phenotype: auditory capsule
Species: Danio rerio
Database: ZFIN single-gene phenotypes, by affected structure or process
Description: Bilaterally paired cartilage encasing the semicircular canals of the inner ear.
Identifier: ZFA:0001500
Synonyms: otic capsule
Parent terms: is a chondrocranium cartilage; part of neurocranium
Aspect: zebrafish anatomy

Genes whose perturbation gives this phenotype (7):
- dmrt2b (doublesex and mab-3 related transcription factor 2b): (morphology) dmrt2b<ioz21/ioz21> (TU) ZDB-PUB-181021-1; (decreased size) dmrt2b<ioz21/ioz21> (TU) ZDB-PUB-181021-1; (morphology) TU + MO3-dmrt2b ZDB-PUB-181021-1
- foxi1 (forkhead box i1): (decreased size) foxi1<m271/m271> (AB) ZDB-PUB-970210-31
- lit: (decreased size) lit<m433/m433> (AB) ZDB-PUB-970210-31; (decreased size) lit<m181/m181> (AB) ZDB-PUB-970210-31
- mmp14b (matrix metallopeptidase 14b (membrane-inserted)): (morphology) WT + MO2-mmp14b ZDB-PUB-080422-11
- nkx3-2 (NK3 homeobox 2): (posterior side decreased length) nkx3-2<uu2803/uu2803>; ba2Tg (AB) ZDB-PUB-210820-6
- sema3e (sema domain, immunoglobulin domain (Ig), short basic domain, secreted, (semaphorin) 3E): (absent) WT + MO3-sema3e ZDB-PUB-190830-17
- tbx1 (T-box transcription factor 1): (decreased size) tbx1<tu285/tu285> ZDB-PUB-970210-30; (malformed) tbx1<tu285/tu285> ZDB-PUB-970210-30; (decreased size) tbx1<tm208/tm208> ZDB-PUB-970210-30; 1 more
